GOBP_POSITIVE_REGULATION_OF_CARDIAC_MUSCLE_TISSUE_GROWTH
Homo sapiens, MSigDB 2026.2.Hs, GO biological process

positive regulation of cardiac muscle tissue growth

Exact source: GO:0055023

Members (30):
- AKAP6 (A-kinase anchoring protein 6)
- BMP10 (bone morphogenetic protein 10)
- BMPR1A (bone morphogenetic protein receptor type 1A)
- CCNB1 (cyclin B1)
- CDK1 (cyclin dependent kinase 1)
- EDN1 (endothelin 1)
- ERBB4 (erb-b2 receptor tyrosine kinase 4)
- FGF2 (fibroblast growth factor 2)
- FGFR2 (fibroblast growth factor receptor 2)
- GLI1 (GLI family zinc finger 1)
- IGF1 (insulin like growth factor 1)
- MEF2C (myocyte enhancer factor 2C)
- MIR199A1 (microRNA 199a-1)
- MIR19A (microRNA 19a)
- MIR19B1 (microRNA 19b-1)
- MIR204 (microRNA 204)
- MIR208A (microRNA 208a)
- MIR222 (microRNA 222)
- MIR509-1 (microRNA 509-1)
- MIR548C (microRNA 548c)
- MIR590 (microRNA 590)
- NOTCH1 (notch receptor 1)
- NRG1 (neuregulin 1)
- PIM1 (Pim-1 proto-oncogene, serine/threonine kinase)
- RBPJ (recombination signal binding protein for immunoglobulin kappa J region)
- TBX2 (T-box transcription factor 2)
- TBX20 (T-box transcription factor 20)
- TGFBR3 (transforming growth factor beta receptor 3)
- YAP1 (Yes1 associated transcriptional regulator)
- ZFPM2 (zinc finger protein, FOG family member 2)
